GO term: cellular response to nitroglycerin
Species: Rattus norvegicus
Database: Gene Ontology annotations
Description: Any process that results in a change in state or activity of a cell (in terms of movement, secretion, enzyme production, gene expression, etc.) as a result of a nitroglycerin stimulus.
Identifier: GO:1904843
Synonyms: cellular response to nitroglycerine; cellular response to nitroglycerol; cellular response to trinitroglycerin; cellular response to trinitroglycerol
Parent terms: is a cellular response to nitrogen compound; is a cellular response to oxygen-containing compound; is a response to nitroglycerin
Aspect: biological process
Evidence codes: IEP expression pattern

Genes annotated directly (1):
- Hsf1 (heat shock transcription factor 1): involved in, IEP PMID:25626975
